multiple endocrine neoplasia type 2B
Danio rerio, Alliance of Genome Resources disease annotations

A multiple endocrine neoplasia characterized by medullary thyroid carcinoma, pheochromocytoma, multiple mucosal neuromas and intestinal ganglioneuromas, and often a marfanoid habitus and other skeletal abnormalities.

Identifier: DOID:10016
Synonyms: MEA 2b; MEA IIb; MEN 2b; MEN2b; MEN 3; MEN IIb
Parent terms: is a autosomal dominant disease; is a multiple endocrine neoplasia
Evidence codes: IEA electronic annotation

Associated genes (1):
- ret (ret proto-oncogene receptor tyrosine kinase): implicated via orthology, IEA based on RET (Hsa), Ret (Mmu)
